Set: neuron migration
Species: Homo sapiens
Database: Harmonizome dataset GO Biological Process Annotations 2023
Description: The characteristic movement of an immature neuron from germinal zones to specific positions where they will reside as they mature. (Gene Ontology, GO_0001764)
Link: http://amigo.geneontology.org/amigo/term/GO_0001764
Set type: biological process
Association: gene-biological process associations from curated gene annotations
Measurement: association by literature curation

Genes (56):
- ADGRL3 (adhesion G protein-coupled receptor L3)
- ASTN1 (astrotactin 1)
- ASTN2 (astrotactin 2)
- AUTS2 (activator of transcription and developmental regulator AUTS2)
- CCK (cholecystokinin)
- CDK5 (cyclin dependent kinase 5)
- CDK5R1 (cyclin dependent kinase 5 regulatory subunit 1)
- CDKL5 (cyclin dependent kinase like 5)
- CELSR1 (cadherin EGF LAG seven-pass G-type receptor 1)
- CEP85L (centrosomal protein 85L)
- DCC (DCC netrin 1 receptor)
- DCDC2 (doublecortin domain containing 2)
- DCX (doublecortin)
- DDIT4 (DNA damage inducible transcript 4)
- DISC1 (DISC1 scaffold protein)
- DNAAF4 (dynein axonemal assembly factor 4)
- DNER (delta/notch like EGF repeat containing)
- ELP3 (elongator acetyltransferase complex subunit 3)
- FGF13 (fibroblast growth factor 13)
- FGFR1 (fibroblast growth factor receptor 1)
- GPM6A (glycoprotein M6A)
- KIAA0319 (KIAA0319)
- KIAA0319L (KIAA0319 like)
- LRP12 (LDL receptor related protein 12)
- MAP1B (microtubule associated protein 1B)
- MARK1 (microtubule affinity regulating kinase 1)
- MARK2 (microtubule affinity regulating kinase 2)
- MDGA1 (MAM domain containing glycosylphosphatidylinositol anchor 1)
- MEF2C (myocyte enhancer factor 2C)
- NAV1 (neuron navigator 1)
- NDNF (neuron derived neurotrophic factor)
- NELL1 (neural EGFL like 1)
- NEO1 (neogenin 1)
- NR4A2 (nuclear receptor subfamily 4 group A member 2)
- NRCAM (neuronal cell adhesion molecule)
- NTRK2 (neurotrophic receptor tyrosine kinase 2)
- PAFAH1B1 (platelet activating factor acetylhydrolase 1b regulatory subunit 1)
- PEX13 (peroxisomal biogenesis factor 13)
- PHOX2B (paired like homeobox 2B)
- POMGNT2 (protein O-linked mannose N-acetylglucosaminyltransferase 2 (beta 1,4-))
- RAC1 (Rac family small GTPase 1)
- RAPGEF2 (Rap guanine nucleotide exchange factor 2)
- RELN (reelin)
- SDCCAG8 (SHH signaling and ciliogenesis regulator SDCCAG8)
- SEMA3A (semaphorin 3A)
- SEMA3E (semaphorin 3E)
- SEPTIN14 (septin 14)
- SEPTIN4 (septin 4)
- SH3RF1 (SH3 domain containing ring finger 1)
- SOX1 (SRY-box transcription factor 1)
- SPOCK1 (SPARC (osteonectin), cwcv and kazal like domains proteoglycan 1)
- TRIM46 (tripartite motif containing 46)
- TUBB2B (tubulin beta 2B class IIb)
- TUBGCP2 (tubulin gamma complex component 2)
- USP9X (ubiquitin specific peptidase 9 X-linked)
- VEGFA (vascular endothelial growth factor A)
